Set: granular layer corpus cerebelli
Species: Danio rerio
Database: FishEnrichr library Anatomy GeneRIF Predicted zscore
Set type: genes predicted for the term from their co-expression with genes already linked to it

Genes (39):
- arnt2 (aryl hydrocarbon receptor nuclear translocator 2)
- ntrk2b (neurotrophic tyrosine kinase, receptor, type 2b)
- lef1 (lymphoid enhancer binding factor 1)
- rac3b (Rac family small GTPase 3b)
- ndr2 (nodal-related 2)
- atp6v1h (ATPase H+ transporting V1 subunit H)
- pcdh19 (protocadherin 19)
- sim1a (SIM bHLH transcription factor 1a)
- zic3 (zic family member 3 heterotaxy 1 (odd-paired homolog, Drosophila))
- dpysl3 (dihydropyrimidinase like 3)
- fgf5 (fibroblast growth factor 5)
- stmn4 (stathmin-like 4)
- asic2 (acid sensing ion channel subunit 2)
- draxina (dorsal inhibitory axon guidance protein a)
- crmp1 (collapsin response mediator protein 1)
- fez1 (fasciculation and elongation protein zeta 1 (zygin I))
- galr2b (galanin receptor 2b)
- lurap1 (leucine rich adaptor protein 1)
- pcdh17 (protocadherin 17)
- fgf1a (fibroblast growth factor 1a)
- sox6 (SRY-box transcription factor 6)
- l1camb (L1 cell adhesion molecule, paralog b)
- hsp70.3 (heat shock cognate 70-kd protein, tandem duplicate 3)
- spred2b (sprouty related EVH1 domain containing 2b)
- id4 (inhibitor of DNA binding 4)
- slit1a (slit homolog 1a (Drosophila))
- rxfp1 (relaxin family peptide receptor 1)
- cntn2 (contactin 2)
- mul2 (mitochondrial E3 ubiquitin protein ligase 2)
- prkcz (protein kinase C, zeta)
- cdx1b (caudal type homeobox 1 b)
- atf3 (activating transcription factor 3)
- zic1 (zic family member 1 (odd-paired homolog, Drosophila))
- pth4 (parathyroid hormone 4)
- scube1 (signal peptide, CUB domain, EGF-like 1)
- pcdh15a (protocadherin-related 15a)
- vgll4a (vestigial-like family member 4a)
- tcf7l2 (transcription factor 7 like 2)
- nr5a1a (nuclear receptor subfamily 5, group A, member 1a)
